LISURIDE CTD 00006219
Homo sapiens, Enrichr library DSigDB

Set type: genes related to a drug: targets, kinase assay hits, perturbation signatures and literature links
Resource: http://tanlab.ucdenver.edu/DSigDB/DSigDBv1.0/

Genes (12):
ABCB1, HTR1A, HTR1B, HTR1D, HTR2A, HTR2B, HTR2C, HTR6, HTR7, IFNG, PRL, SLC22A2
